# Prostate Cancer, Hereditary, 12

Organism: Rattus norvegicus
Source: Rat Genome Database disease ontology annotations
Evidence codes: ISO sequence orthology

Genes annotated directly (1):
- Ehbp1 (EH domain binding protein 1): ISO from CTD; ISO from OMIM; ISO from ClinVar PMID:25741868

Identifier: DOID:9007256
Synonyms: Hpc12
Parent terms: is a Familial Prostate Cancer
